# Plasmacytoid dendritic cell(pDC), Intestine

Organism: Homo sapiens
Source: CellMarker 2.0
Tissue: Intestine
Condition: normal

Marker genes (5):
- VEGFB (vascular endothelial growth factor B): experiment (PMID 30670762)
- IL3RA (interleukin 3 receptor subunit alpha): reported as CD123; experiment (PMID 33813036, 34566985)
- TCF4 (transcription factor 4): experiment (PMID 30670762)
- BCL11A (BCL11 transcription factor A): experiment (PMID 30670762)
- LILRA4 (leukocyte immunoglobulin like receptor A4): experiment (PMID 30670762)

Cell Ontology: CL:0000784
Papers: Two distinct colonic CD14 + subsets characterized by single-cell RNA profiling in Crohn's disease. Mucosal immunology 2019 (PMID 30670762) | Deep Analysis of the Peripheral Immune System in IBD Reveals New Insight in Disease Subtyping and Response to Monotherapy or Combination Therapy. Cellular and molecular gastroenterology and hepatology 2021 (PMID 33813036) | Optimal Isolation Protocols for Examining and Interrogating Mononuclear Phagocytes From Human Intestinal Tissue. Frontiers in immunology 2021 (PMID 34566985)
